Relations of Homo sapiens DFFA in curated interaction databases, through Pathway Commons

DFFA interacts with AGO2 (BioGRID) [PMID 36528617]; ATG3 (BioGRID) [PMID 22863883]; BAK1 (IntAct/BioGRID) [PMID 17353931]; BIRC3 (BioGRID) [PMID 30948266]; BRD4 (BioGRID) [PMID 32416067, 35987950]; BZW2 (BioGRID) [PMID 22863883]; CASP3 (IntAct/BioGRID/HPRD) [PMID 11752060, 18723680, 25241761]; CASP7 (BioGRID/HPRD) [PMID 10318789, 18723680]; CFTR (IntAct) [PMID 36012204]; CIDEB (BioGRID/HPRD) [PMID 10619428]; CKB (BioGRID) [PMID 22863883]; CNBP (BioGRID) [PMID 22863883]; CTPS1 (BioGRID) [PMID 22863883]; CYP4B1 (IntAct) [PMID 17353931]; DFFB (IntAct/BioGRID/HPRD) [PMID 9108473, 10527860, 11371636, 15572351, 17353931, 19882353 and 4 more]; DUSP12 (BioGRID) [PMID 27432908]; EFTUD2 (IntAct) [PMID 17353931]; EGLN3 (BioGRID) [PMID 26972000]; EIF5 (BioGRID) [PMID 22863883]; EIF6 (BioGRID) [PMID 22863883]; EWSR1 (IntAct/BioGRID/HPRD) [PMID 16189514]; FAM118B (BioGRID) [PMID 35831314]; FDPS (BioGRID) [PMID 35271311]; FERMT2 (BioGRID) [PMID 22863883]; GAPDH (BioGRID) [PMID 22863883].
DFFA interacts with GNB4 (BioGRID) [PMID 26186194]; GTF2I (BioGRID) [PMID 35831314]; GZMB (BioGRID/HPRD) [PMID 11406587, 17283187]; GZMM (BioGRID) [PMID 16818775]; HERC1 (BioGRID) [PMID 17353931]; HNRNPL (IntAct) [PMID 17353931]; HSPB1 (IntAct/BioGRID) [PMID 25277244]; IL18 (BioGRID) [PMID 35831314]; ISOC1 (BioGRID) [PMID 22863883]; LRRK2 (IntAct/BioGRID) [PMID 23075850, 31046837]; MAT2A (BioGRID) [PMID 22863883]; MAT2B (BioGRID) [PMID 22863883]; MCC (IntAct/BioGRID) [PMID 17353931]; MOV10 (BioGRID) [PMID 22658674]; NAP1L5 (IntAct/BioGRID) [PMID 17353931]; NECAB2 (BioGRID/HPRD) [PMID 16189514]; NFE2L2 (BioGRID) [PMID 32911434]; NSUN2 (BioGRID) [PMID 35831314]; NTRK1 (BioGRID) [PMID 25921289]; NUDT5 (BioGRID) [PMID 35831314]; NXF1 (BioGRID) [PMID 22658674]; PFAS (BioGRID) [PMID 22863883]; PPP5C (BioGRID) [PMID 22863883]; PRKAA2 (IntAct/BioGRID) [PMID 20562859]; PRKDC (BioGRID) [PMID 35831314].
DFFA interacts with PRKN (BioGRID) [PMID 35987950]; PRNP (IntAct/BioGRID) [PMID 29791485]; RNF25 (BioGRID) [PMID 35831314]; ROCK1 (BioGRID) [PMID 35831314]; ROCK2 (BioGRID) [PMID 35831314]; RPS6KA3 (BioGRID) [PMID 22863883]; SEPTIN5 (BioGRID) [PMID 22939629]; STRN4 (IntAct/HPRD) [PMID 16169070]; TMBIM4 (IntAct/BioGRID) [PMID 17353931]; TOM1L2 (BioGRID) [PMID 22939629]; TRIM67 (BioGRID) [PMID 36215168]; TSPYL4 (IntAct/BioGRID) [PMID 26186194, 28514442, 33961781]; TTN (IntAct) [PMID 17353931]; TUBA1A (BioGRID) [PMID 22863883]; TUBB (BioGRID) [PMID 22863883]; UBA3 (BioGRID) [PMID 35831314]; UNC45A (BioGRID) [PMID 35831314]; USP15 (IntAct/BioGRID) [PMID 17353931]; UVRAG (IntAct) [PMID 20562859]; YTHDC1 (BioGRID) [PMID 34048709]; YWHAB (IntAct) [PMID 17353931]; YWHAG (IntAct/BioGRID/HPRD) [PMID 15324660, 17353931]; YWHAQ (IntAct) [PMID 17353931]; YWHAZ (IntAct/BioGRID/HPRD) [PMID 15324660, 17353931]; ZDHHC5 (IntAct) [PMID 31402609].
DFFA interacts with ZRANB1 (BioGRID) [PMID 35944360].
DFFA is in a complex with DFFB (IntAct) [PMID 14681455, 19944011, 22727028].